# positive regulation of triglyceride catabolic process

Organism: Macaca mulatta
Source: Gene Ontology annotations
Aspect: biological process
Evidence codes: IBA biological aspect of ancestor; IEA electronic annotation

Any process that increases the frequency, rate, or extent of the chemical reactions and pathways resulting in the breakdown of triglyceride.

Genes annotated directly (1):
- ABHD5 (abhydrolase domain containing 5, lysophosphatidic acid acyltransferase): involved in, IBA; IEA

Genes annotated directly: involved in, IEA (5):
- PRKACA (protein kinase cAMP-activated catalytic subunit alpha)
- PNPLA2 (patatin like phospholipase domain containing 2)
- DAGLB (diacylglycerol lipase beta)
- APOA4 (apolipoprotein A4)
- APOA5 (apolipoprotein A5)

Identifier: GO:0010898
Synonyms: positive regulation of triacylglycerol catabolic process
Parent terms: is a regulation of triglyceride catabolic process; is a positive regulation of lipid catabolic process; is a positive regulation of triglyceride metabolic process
Regulates: positively regulates triglyceride catabolic process
